Organism: Homo sapiens
Source: ChEA3 tissue library, innate immunity
Content: genes co-expressed with the factor in samples of this tissue

Co-expressed genes (300):
PKD2L2 CCDC13 MTRNR2L5 ITFG2 CLK4 MAST3 FFAR1 CD300LD TARS2 SDR42E1 SMIM31 ZNF557 WDR5B FAM74A4 SPDYE1 RP11-209M4.1 PRICKLE3 SLC23A3 RPL3L NFX1 TSACC SPDYE11 ZNF460 SH2D6 EEF1B2P1
AC005300.5 ACSF3 SIRT5 MGME1 MTRF1 SLC22A25 RP11-6B6.3 TMEM213 TADA2A ATG16L2 ECT2L RTTN SULT2B1 CH17-60O17.11 IGHVII-44-2D GFRAL SPDYE9 TMPRSS7 KRT18P41 TANGO2 MRPS31 GIT2 OR51E2 RP11-346I3.2 PCDHGA5
RP11-10L12.2 GDF5 PDE7B BCO2 ZNF587B H1-12P RP5-961K14.2 DPPA3 APOBEC3C RP11-95J11.1 ARGFXP2 CTRL CEP164P1 ANAPC10 H3C6 CES3 ZNF808 DPY19L1P1 LYG2 C1orf167 MED15P9 DND1P1 WDR36 RP11-98J23.1 WASHC3
KLHDC1 RP11-767N6.2 ZNF780B ARHGAP25 TECRL TPRXL MTRNR2L13 PARN ZNF574 NME9 PRUNE1 ANAPC5 SPDYE10 RP5-1009N12.1 ZNF221 DNAJB7 FABP2 ITSN2 GPN1 RP11-401N16.2 CMTR2 DPH2 RP11-179A10.2 PRORSD1P FAM153B
BCAS3 RP11-38C17.1 MTND5P5 DFFB RP11-638I2.10 DUX4L19 METTL17 C16orf82 DOC2GP HMGN1P10 CTD-2542C24.2 MTCO1P25 LPO TTC16 CUZD1 BRCC3 VRTN PRSS40A RP11-77H9.1 ASPA IGSF1 TPTE2P1 NXNL2 DELEC1 AGK
C8orf74 TUBD1 SPDYE3 STRIP1 MTMR8 UBA52P7 RP11-755J8.1 RP1-34L19.1 RNF43 SLC14A1 RGR RP11-432M8.18 PIAS1 RPS26P56 POM121L1P ZNF616 MED21 RP11-834C11.7 LBHD1 SPDYE2 ART3 TMEM39B CNBD2 SPDYE2B COPS5
INIP EIF3EP2 PABPC1P11 ZBTB14 PMP2 CD79A VN1R2 ZNF559 COX6B2 RP11-564A8.4 FBXO48 MTPAP RP11-974F13.5 PALB2 KRT42P DPH7 RP11-50E11.2 FLJ42102 IQANK1 FAM50B XRCC6P2 SLC19A4P AL354828.1 ANKRD44 RP11-64D22.1
GPR75 SNTN GGT6 RP11-449H3.3 MAU2 AP3M1 ZSCAN21 TRMT2B DBIL5P2 CKLF-CMTM1 MIS18BP1 TRIM27 POLR3K RP3-472M2.2 GPX2 KIAA2012 OR11H13P TBC1D27P PCSK7 PYHIN1 NR1I3 RPS11P6 NCBP1 WDR55 STAG3L4
NICN1 FUT2BP WFDC3 BBS4 ZNF724 CARM1LP LGSN SMAGP OR11A1 AC012513.4 ATG10 ZFAND4 ATP6V1G1P7 PRR23C IYD TYW1 CASP8 PTER HIF1AN AL356289.1 RP11-1012A1.4 DDX20 EPS15P1 ZNF101 GYPE
AC003006.7 GSG1 RP11-483G21.3 APOM RP11-347J14.4 OXSM RP11-69L16.5 TRIM62 SLC36A2 ZNF585A ERAL1 ZNF396 WDR70 SLC6A16 NMD3P1 AC007969.5 CC2D2B TBC1D5 RP11-308D16.2 P2RY8 PGM5P4 RP11-677M14.6 COG2 MRPS17P1 ZNF16
HHIPL1 HMGN1P8 AKAP10 ADAMTSL5 CCDC69 SH2D3C GTPBP8 SRMP2 FBXO8 THAP12P9 TCAM1P KCNH6 XBP1P1 SHLD2P2 PFN4 CTD-2206N4.4 FAABTP NUDT4B NUDT4P2 AC105339.1 RPL36AP13 RP11-175P13.3 PCDHGA6 ZNF157 SAXO5
RP11-151H2.3 RHBDD1 CTB-2L9.1 RP11-236P24.1 HNF1B RP11-1084A12.1 UCP3 RP11-586D19.1 SPPL2B LINS1 CH17-125A10.1 ZNF429 RPL32P26 RP11-451O13.1 IGLV3-1 SPDYE21 RP11-1060J15.3 RP11-73E6.2 GPR63 RP11-142L1.3 HMGB1P7 IGLV3-12 CTD-2643K12.1 RP11-44F14.1 OR11H12

Transcription factor: ZNF552 (zinc finger protein 552)
